# cyclic nucleotide binding

Organism: Homo sapiens
Source: Harmonizome dataset GO Molecular Function Annotations 2023
Set type: molecular function
Association: gene-molecular function associations from curated gene annotations
Measurement: association by literature curation

Interacting selectively and non-covalently with a cyclic nucleotide, a nucleotide in which the phosphate group is in diester linkage to two positions on the sugar residue. (Gene Ontology, GO_0030551)

Genes (22):
- CNGB3 (cyclic nucleotide gated channel subunit beta 3)
- POPDC3 (popeye domain cAMP effector 3)
- CNGB1 (cyclic nucleotide gated channel subunit beta 1)
- KCNH1 (potassium voltage-gated channel subfamily H member 1)
- PDE10A (phosphodiesterase 10A)
- STING1 (stimulator of interferon response cGAMP interactor 1)
- PDE5A (phosphodiesterase 5A)
- PDE11A (phosphodiesterase 11A)
- HCN1 (hyperpolarization activated cyclic nucleotide gated potassium channel 1)
- PDE4A (phosphodiesterase 4A)
- PDE4D (phosphodiesterase 4D)
- CNGA1 (cyclic nucleotide gated channel subunit alpha 1)
- CNGA4 (cyclic nucleotide gated channel subunit alpha 4)
- CNGA2 (cyclic nucleotide gated channel subunit alpha 2)
- POPDC2 (popeye domain cAMP effector 2)
- CNGA3 (cyclic nucleotide gated channel subunit alpha 3)
- POPDC1 (popeye domain cAMP effector 1)
- CNBD2 (cyclic nucleotide binding domain containing 2)
- PDE2A (phosphodiesterase 2A)
- RAPGEF4 (Rap guanine nucleotide exchange factor 4)
- PDE4B (phosphodiesterase 4B)
- RAPGEF2 (Rap guanine nucleotide exchange factor 2)

Link: http://amigo.geneontology.org/amigo/term/GO:0030551
